Organism: Homo sapiens
Source: TISSUES (Jensen lab), knowledge channel; confidence from 1 to 5
Aspect: BrendaTissueOBO

Genes annotated directly: confidence 4, UniProtKB-RC (4):
- RAMAC (RNA guanine-7 methyltransferase activating subunit)
- TSHR (thyroid stimulating hormone receptor)
- CD47 (CD47 molecule)
- TP53 (tumor protein p53)

Term: ovary cancer cell line
Identifier: BTO:0000811
Parent terms: is a ovary cell line
Child terms with annotated genes: ovary adenocarcinoma cell line (4)
